Organism: Homo sapiens
Source: Enrichr library PFOCR Pathways 2023
Set type: genes read from a pathway figure of a published paper
Resource: https://pfocr.wikipathways.org/

Genes (12):
- INS2
- PDK1 (pyruvate dehydrogenase kinase 1)
- MTOR (mechanistic target of rapamycin kinase)
- GRB2 (growth factor receptor bound protein 2)
- TSC2 (TSC complex subunit 2)
- INS (insulin)
- PDK2 (pyruvate dehydrogenase kinase 2)
- BAD (BCL2 associated agonist of cell death)
- RHEB (Ras homolog, mTORC1 binding)
- INSR (insulin receptor)
- FAS (Fas cell surface death receptor)
- G6PC1 (glucose-6-phosphatase catalytic subunit 1)

Set: PMC4183925 F2
Study: PMC4183925
